rno-miR-1193-3p
Rattus norvegicus, miRDB v6.0

Method: targets predicted by MirTarget, scored from 50 to 100; a score above 80 is most likely real

Predicted targets, score 80 to 90 (27):
- Dcaf7 (DDB1 and CUL4 associated factor 7)
- Msl1 (MSL complex subunit 1)
- Clcn3 (Cl-/H+ antiporter 3)
- Cartpt (CART prepropeptide)
- Ankrd17 (ankyrin repeat domain 17)
- Alg9 (ALG9, alpha-1,2-mannosyltransferase)
- Ptbp1 (polypyrimidine tract binding protein 1)
- Azin1 (antizyme inhibitor 1)
- Serpini1 (serpin family I member 1)
- Cd72 (Cd72 molecule)
- Dhh (desert hedgehog signaling molecule)
- Tpi1 (triosephosphate isomerase 1)
- Rabif (RAB interacting factor)
- Nabp1 (nucleic acid binding protein 1)
- Cd44 (CD44 molecule)
- Plg (plasminogen)
- Tank (TRAF family member-associated NFKB activator)
- Mfsd6 (major facilitator superfamily domain containing 6)
- Otop3 (otopetrin 3)
- Taf9b (TATA-box binding protein associated factor 9b)
- Ndufs4 (NADH:ubiquinone oxidoreductase subunit S4)
- Espl1 (extra spindle pole bodies like 1, separase)
- Adss2 (adenylosuccinate synthase 2)
- Szrd1 (SUZ RNA binding domain containing 1)
- Kremen2 (kringle containing transmembrane protein 2)
- Plpp7 (phospholipid phosphatase 7 (inactive))
- Pla2g15 (phospholipase A2, group XV)

Predicted targets, score 90 to 100 (10):
Bub1, Klf4, Klhl4, Luc7l3, Nhlh2, Nln, Nr1d2, Oit3, Scoc, Smarce1
